# morphine

Organism: Mus musculus
Source: DrugCentral

Targets (4):
- Oprd1 (opioid receptor, delta 1): pKi 7; gpcr
- Sigmar1 (sigma non-opioid intracellular receptor 1): pIC50 7.57; gpcr
- Oprk1 (opioid receptor, kappa 1): pKi 6.52; gpcr
- Oprm1 (opioid receptor, mu 1): pKi 8.92; gpcr
